WIF-B_cell
Homo sapiens, Enrichr library Jensen TISSUES

Set type: genes or proteins expressed in a tissue or cell type
Resource: http://tissues.jensenlab.org/

Genes (9):
- ATP7B (ATPase copper transporting beta)
- EEA1 (early endosome antigen 1)
- EPB41L1 (erythrocyte membrane protein band 4.1 like 1)
- HYI (hydroxypyruvate isomerase (putative))
- MAL (mal, T cell differentiation protein (MAL blood group))
- MSN (moesin)
- RDX (radixin)
- TRPM6 (transient receptor potential cation channel subfamily M member 6)
- TRPM7 (transient receptor potential cation channel subfamily M member 7)
